Relations of Saccharomyces cerevisiae REV1 in curated interaction databases, through Pathway Commons

REV1 interacts with CCR4 (BioGRID) [PMID 29158339]; MEI4 (BioGRID) [PMID 23550131]; MID1 (IntAct) [PMID 16554755]; MSH6 (BioGRID) [PMID 26903512]; NAB2 (BioGRID) [PMID 19840948]; SML1 (IntAct/BioGRID) [PMID 16554755]; SPO11 (BioGRID) [PMID 23550131]; SSA1 (BioGRID) [PMID 28180291]; TOP1 (IntAct) [PMID 16554755].